# Recurrent Meningioma

Organism: Homo sapiens
Source: DisGeNET, all sources
Class: Neoplastic Process

Score below 0.1, mostly text-mined (9):
ASL CDKN2A MKI67 MT-CO2 PTGS2 SST VEGFA MIB1 MTCO2P12

UMLS: C1335713
